GO term: interleukin-16 binding
Species: Macaca mulatta
Database: Gene Ontology annotations
Description: Binding to interleukin-16.
Identifier: GO:0042011
Synonyms: IL-16 binding
Parent terms: is a cytokine binding
Aspect: molecular function
Evidence codes: IEA electronic annotation

Genes annotated directly (1):
- CD4 (CD4 molecule): enables, IEA
